# GOBP_REGULATION_OF_CALCIUM_ION_DEPENDENT_EXOCYTOSIS_OF_NEUROTRANSMITTER

Organism: Homo sapiens
Source: MSigDB 2026.2.Hs, GO biological process

regulation of calcium ion-dependent exocytosis of neurotransmitter

Members (6):
- CACNA1B (calcium voltage-gated channel subunit alpha1 B)
- CDK5 (cyclin dependent kinase 5)
- PPP3CA (protein phosphatase 3 catalytic subunit alpha)
- RAB3A (RAB3A, member RAS oncogene family)
- RAB3GAP1 (RAB3 GTPase activating protein catalytic subunit 1)
- SYT1 (synaptotagmin 1)

Exact source: GO:1903233
